GO0043409 negative regulation of mapk cascade
Homo sapiens, miEAA, miRWalk GO mature

microRNAs (45):
hsa-let-7a-5p, hsa-let-7e-5p, hsa-miR-103a-3p, hsa-miR-106b-5p, hsa-miR-10a-5p, hsa-miR-10b-5p, hsa-miR-122-5p, hsa-miR-1229-3p, hsa-miR-124-3p, hsa-miR-125a-5p, hsa-miR-133a-3p, hsa-miR-135a-5p, hsa-miR-135b-5p, hsa-miR-148a-3p, hsa-miR-150-5p, hsa-miR-155-5p, hsa-mir-186, hsa-miR-186-5p, hsa-miR-18a-3p, hsa-miR-192-5p, hsa-miR-193b-3p, hsa-miR-199a-5p, hsa-miR-20a-3p, hsa-miR-21-5p, hsa-miR-210-3p,
hsa-miR-214-3p, hsa-miR-215-5p, hsa-miR-222-3p, hsa-miR-224-5p, hsa-miR-26b-5p, hsa-miR-27a-3p, hsa-miR-29a-3p, hsa-miR-30a-5p, hsa-miR-320a-3p, hsa-miR-34b-5p, hsa-miR-34c-5p, hsa-miR-361-5p, hsa-miR-370-3p, hsa-miR-375-3p, hsa-miR-421, hsa-miR-423-5p, hsa-miR-513a-3p, hsa-miR-7-5p, hsa-miR-877-3p, hsa-miR-92a-3p
